# imidazoleglycerol-phosphate synthase activity

Organism: Aspergillus nidulans FGSC A4
Source: Gene Ontology annotations
Aspect: molecular function
Evidence codes: IBA biological aspect of ancestor; IEA electronic annotation

Catalysis of the reaction: phosphoribulosylformimino-AICAR-P + L-glutamine = D-erythro-imidazole-glycerol-phosphate + aminoimidazole carboxamide ribonucleotide + L-glutamate + 2 H+.

Genes annotated directly (1):
- hisHF: enables, IBA; IEA

Identifier: GO:0000107
Synonyms: imidazole glycerol phosphate synthase activity; imidazoleglycerol phosphate synthase activity
Parent terms: is a pentosyltransferase activity
